# bone marrow failure syndrome 4

Organism: Homo sapiens
Source: GenCC gene-disease validity submissions

Genes (1):
- MYSM1 (Myb like, SWIRM and MPN domains 1): definitive (autosomal recessive, ClinGen) PMID:22184403 PMID:24288411; strong (autosomal recessive, Labcorp Genetics (formerly Invitae)) PMID:24288411 PMID:26220525; limited (autosomal recessive, G2P) PMID:24288411 PMID:26220525; strong (autosomal recessive, PanelApp Australia) PMID:4288411 PMID:26220525

Identifier: MONDO:0020856
